MINOXIDIL
Homo sapiens, Harmonizome dataset DGIdb Drug Targets 2026

A pyrimidine N-oxide that is pyrimidine-2,4-diamine 3-oxide substituted by a piperidin-1-yl group at position 6. (Chemical Entities of Biological Interest Ontology, CHEBI_6942)

Link: https://dgidb.org/results?searchType=drug&searchTerms=MINOXIDIL
Set type: drug
Association: protein-drug associations by data aggregation and curation
Measurement: association by data aggregation

Genes (10):
KCNJ8, KCNJ1, ABCC9, KCNJ11, CALCA, CYP2C9, CYP2C19, CYP1A2, CYP2D6, CYP3A4
